integral component of vacuolar membrane (GO:0031166)
Saccharomyces cerevisiae, YeastEnrichr library GO Cellular Component 2018

Set type: genes annotated to a Gene Ontology cellular component

Genes (10):
YPQ1 MCH4 YPQ2 RTC2 VHC1 VTC5 MCH5 MCH2 ESBP6 ATG22
